PD138942
Homo sapiens, Probes & Drugs

Targets (5):
- MURE: covalent
- MCL1 (MCL1 apoptosis regulator, BCL2 family member): cellular pActivity 5.08
- MURD: covalent
- CAVIN4 (caveolae associated protein 4): covalent
- MURB: covalent
